Organism: Homo sapiens
Source: RegNetwork

Targets (6):
- IGF2 (insulin like growth factor 2)
- KPNA2 (karyopherin subunit alpha 2)
- SMAD3 (SMAD family member 3)
- CRLF1 (cytokine receptor like factor 1)
- XRCC1 (X-ray repair cross complementing 1)
- ABCC6 (ATP binding cassette subfamily C member 6)

Regulator: PLAG1 (PLAG1 zinc finger)
